# MV-4-11

Organism: Homo sapiens
Source: Harmonizome dataset Sanger Dependency Map Cancer Cell Line Proteomics
Set type: cell line
Association: gene-cell line associations by differential expression of genes across cell lines
Measurement: protein expression by mass spectrometry

cell line derived from Acute Myeloid Leukemia Tumour (Cell Model Passports, SIDM00657)

Higher abundance (99):
ABCB10, ACTR2, ACTR3, AK2, ALDH16A1, AP3B1, ARHGAP1, ARPC2, ARPC3, ARPC5, ATG7, BAX, BMP2K, CAB39, CAT, CHEK1, COPG2, COPS5, CSF3, DDX6, DNM2, DNM3, DNMT1, EDC3, EIF3D,
EIF3L, EIF4A1, EML6, EP400, EXOC6B, GALK1, GRB2, HAT1, HAUS6, HGH1, INPP5F, ISG20L2, ITGAL, KDM1B, LOC102723922, LYZ, MAEA, MAN2B1, MEA1, MEF2D, MOB2, MRPL9, MYCBP, MYLK, MZT2A,
NAPA, NISCH, NR1I3, NUBP1, OSTF1, PALS1, PFKL, PIBF1, PKN1, POLD1, POLR2E, POLR2G, PRDM10, PREP, PRKDC, PRMT1, PRPF38B, PSMD12, PTPN6, PWWP2A, PYCARD, RAB35, RANBP6, RBKS, RNF130,
RNH1, RPL17, RPS27L, RPS3, RSL24D1, SAMHD1, SEC23B, SETD3, SLC19A1, SLC44A1, STXBP2, SYNE2, TEX2, THOC2, TNPO2, TOR2A, TRMT2A, UBL5, VAMP8, VPS26B, VRK3, WDR82, XRCC5, ZEB2

Lower abundance (97):
- ABL1 (ABL proto-oncogene 1, non-receptor tyrosine kinase)
- ADGB (androglobin)
- AKT1S1 (AKT1 substrate 1)
- ALKBH5 (alkB homolog 5, RNA demethylase)
- ANKRD30B (ankyrin repeat domain 30B)
- ANKS6 (ankyrin repeat and sterile alpha motif domain containing 6)
- ARHGAP15 (Rho GTPase activating protein 15)
- ATP6V0A1 (ATPase H+ transporting V0 subunit a1)
- ATPAF1 (ATP synthase mitochondrial F1 complex assembly factor 1)
- BCL2L12 (BCL2 like 12)
- BRAP (BRCA1 associated protein)
- BUD13 (BUD13 spliceosome associated protein)
- C1D (C1D nuclear receptor corepressor)
- CDCA8 (cell division cycle associated 8)
- CHCHD3 (coiled-coil-helix-coiled-coil-helix domain containing 3)
- CHD6 (chromodomain helicase DNA binding protein 6)
- CHLSN (cholesin)
- CHP1 (calcineurin like EF-hand protein 1)
- CSNK1D (casein kinase 1 delta)
- DHX29 (DExH-box helicase 29)
- DNAJC1 (DnaJ heat shock protein family (Hsp40) member C1)
- DNAJC10 (DnaJ heat shock protein family (Hsp40) member C10)
- EGLN1 (egl-9 family hypoxia inducible factor 1)
- EMC8 (ER membrane protein complex subunit 8)
- ENGASE (endo-beta-N-acetylglucosaminidase)
- EPM2AIP1 (EPM2A interacting protein 1)
- EXOC8 (exocyst complex component 8)
- FANCI (FA complementation group I)
- FIBP (FGF1 intracellular binding protein)
- FKBP10 (FKBP prolyl isomerase 10)
- GALNT2 (polypeptide N-acetylgalactosaminyltransferase 2)
- GGT1 (gamma-glutamyltransferase 1)
- GOLIM4 (golgi integral membrane protein 4)
- GPATCH8 (G-patch domain containing 8)
- GXYLT1 (glucoside xylosyltransferase 1)
- HAS1 (hyaluronan synthase 1)
- HNRNPH3 (heterogeneous nuclear ribonucleoprotein H3)
- HS2ST1 (heparan sulfate 2-O-sulfotransferase 1)
- IGF2BP3 (insulin like growth factor 2 mRNA binding protein 3)
- JAK1 (Janus kinase 1)
- KLC4 (kinesin light chain 4)
- LAMB1 (laminin subunit beta 1)
- LARS2 (leucyl-tRNA synthetase 2, mitochondrial)
- LMF2 (lipase maturation factor 2)
- LOC101929615
- LZTFL1 (leucine zipper transcription factor like 1)
- MAN2C1 (mannosidase alpha class 2C member 1)
- MECP2 (methyl-CpG binding protein 2)
- MRPS12 (mitochondrial ribosomal protein S12)
- MTCL2 (microtubule crosslinking factor 2)
- MTMR11 (myotubularin related protein 11)
- MTMR6 (myotubularin related protein 6)
- NLRP1 (NLR family pyrin domain containing 1)
- NOAZFP (nucleolar atypical zinc finger)
- NOM1 (nucleolar protein with MIF4G domain 1)
- NUMBL (NUMB like endocytic adaptor protein)
- NUP43 (nucleoporin 43)
- OSBPL9 (oxysterol binding protein like 9)
- PGRMC2 (progesterone receptor membrane component 2)
- PIGT (phosphatidylinositol glycan anchor biosynthesis class T)
- POGZ (pogo transposable element derived with ZNF domain)
- PRAF2 (PRA1 domain family member 2)
- PREPL (prolyl endopeptidase like)
- PYM1 (PYM1 exon junction complex associated factor)
- RAB33B (RAB33B, member RAS oncogene family)
- RAI1 (retinoic acid induced 1)
- REEP5 (receptor accessory protein 5)
- RNF2 (ring finger protein 2)
- RPS19BP1 (ribosomal protein S19 binding protein 1)
- RPS29 (ribosomal protein S29)
- S100A1 (S100 calcium binding protein A1)
- SAFB (scaffold attachment factor B)
- SAP130 (Sin3A associated protein 130)
- SDAD1 (SDA1 domain containing 1)
- SGPL1 (sphingosine-1-phosphate lyase 1)
- SIL1 (SIL1 nucleotide exchange factor)
- SLC75A1 (solute carrier family 75 member 1)
- SLMAP (sarcolemma associated protein)
- SLTM (SAFB like transcription modulator)
- SNRPA (small nuclear ribonucleoprotein polypeptide A)
- SNX15 (sorting nexin 15)
- SPRYD7 (SPRY domain containing 7)
- SRSF10 (serine and arginine rich splicing factor 10)
- TIMM17A (translocase of inner mitochondrial membrane 17A)
- TOMM6 (translocase of outer mitochondrial membrane 6)
- TRADD (TNFRSF1A associated via death domain)
- TRIO (trio Rho guanine nucleotide exchange factor)
- TRIP11 (thyroid hormone receptor interactor 11)
- TRMT61A (tRNA methyltransferase 61A)
- TTN (titin)
- TUBAL3 (tubulin alpha like 3)
- UBFD1 (ubiquitin family domain containing 1)
- UNC119 (unc-119 lipid binding chaperone)
- UNK (unk zinc finger)
- VAPB (VAMP associated protein B and C)
- VPS72 (vacuolar protein sorting 72 homolog)
- ZDHHC5 (zDHHC palmitoyltransferase 5)

Link: https://cellmodelpassports.sanger.ac.uk/passports/SIDM00657
